Relations of Homo sapiens GANC in MSigDB transcription factor motif sets, through Pathway Commons

GANC has its expression controlled by AR; HNF1A; SP1.